Module: M16.52 Lymphocyte
Species: Homo sapiens
Database: BloodGen3 blood transcription modules
Module aggregate: A20
Method: co-expression across 16 blood transcriptome conditions

Genes (43):
NEDD9 PAIP2 TXN2 BCR SEPTIN12 ZNF766 MDFI IGF2BP1 CHD3 HILPDA AGAP7P SPIN2B EFNA4 ERG28 C14orf119 TRIM62 TAGLN PLK3 DEDD ZBTB6 EPHX4 UXS1 QSER1 B4GALT2 PES1
CREB3 AOC3 FAM53B LOC442582 TRPS1 ADPRH LSR HTR6 GOLGA7 LHFPL1 RNF38 SPA17 FLJ46836 FBXO42 RRAGB CD300LG KAT5 RNF122
